PID_PTP1B_PATHWAY
Rattus norvegicus, MSigDB C2, Enrichment Map gene sets

Note: members projected from human orthologs

Genes (49):
- Crk (CRK proto-oncogene, adaptor protein)
- Csk (C-terminal Src kinase)
- Dok1 (docking protein 1)
- Cav1 (caveolin 1)
- Trpv6 (transient receptor potential cation channel, subfamily V, member 6)
- Stat5a (signal transducer and activator of transcription 5A)
- Prlr (prolactin receptor)
- Rhoa (ras homolog family member A)
- Csn2 (casein beta)
- Capn1 (calpain 1)
- Egf (epidermal growth factor)
- Txn1 (thioredoxin 1)
- Csf1r (colony stimulating factor 1 receptor)
- Stat5b (signal transducer and activator of transcription 5B)
- Lepr (leptin receptor)
- Stat3 (signal transducer and activator of transcription 3)
- Lck (LCK proto-oncogene, Src family tyrosine kinase)
- Pdgfrb (platelet derived growth factor receptor beta)
- Pdgfb (platelet derived growth factor subunit B)
- Insr (insulin receptor)
- Egfr (epidermal growth factor receptor)
- Fgr (FGR proto-oncogene, Src family tyrosine kinase)
- Yes1 (YES proto-oncogene 1, Src family tyrosine kinase)
- Csf1 (colony stimulating factor 1)
- Irs1 (insulin receptor substrate 1)
- Nox4 (NADPH oxidase 4)
- Fyn (FYN proto-oncogene, Src family tyrosine kinase)
- Hck (HCK proto-oncogene, Src family tyrosine kinase)
- Jak2 (Janus kinase 2)
- Blk (BLK proto-oncogene, Src family tyrosine kinase)
- Shc1 (SHC adaptor protein 1)
- Akt1 (AKT serine/threonine kinase 1)
- Spry2 (sprouty RTK signaling antagonist 2)
- Pik3r1 (phosphoinositide-3-kinase regulatory subunit 1)
- Cdh2 (cadherin 2)
- Ybx1 (Y box binding protein 1)
- Itga2b (integrin subunit alpha 2b)
- Lep (leptin)
- Prl (prolactin)
- Lat (linker for activation of T cells)
- Fcgr2a (Fc gamma receptor 2A)
- Ptpn1 (protein tyrosine phosphatase, non-receptor type 1)
- Src (SRC proto-oncogene, non-receptor tyrosine kinase)
- Bcar1 (BCAR1 scaffold protein, Cas family member)
- Lyn (LYN proto-oncogene, Src family tyrosine kinase)
- Fer (FER tyrosine kinase)
- Grb2 (growth factor receptor bound protein 2)
- Socs3 (suppressor of cytokine signaling 3)
- Ins2 (insulin 2)
